# GO0032964 collagen biosynthetic process

Organism: Mus musculus
Source: miEAA, miRWalk GO mature

microRNAs (6):
- mmu-miR-29b-1-5p
- mmu-miR-29a-3p
- mmu-miR-382-3p
- mmu-miR-29b-3p
- mmu-miR-669b-5p
- mmu-miR-676-3p
